Organism: Danio rerio
Source: ZFIN single-gene phenotypes, by affected structure or process
Aspect: zebrafish anatomy

Genes whose perturbation gives this phenotype (2):
- hey1 (hes related family bHLH transcription factor with YRPW motif 1): (decreased amount) hey1<ha7/ha7> ZDB-PUB-160401-16
- usp39 (ubiquitin specific peptidase 39): (morphology) usp39<zf232/zf232> ZDB-PUB-110124-15

Further genes annotated to more specific terms (6):
- eya1 (EYA transcriptional coactivator and phosphatase 1)
- gli1 (GLI family zinc finger 1)
- gli2a (GLI family zinc finger 2a)
- gli2b (GLI family zinc finger 2b)
- greb1 (growth regulating estrogen receptor binding 1)
- prop1 (PROP paired-like homeobox 1)

Phenotype: proximal pars anterior
Caudal portion of pars anterior of the adenohypophysis where somatotropes, thyrotropes and gonadotropes are localized.  The proximal pars anterior has functional homology to the mammalian pars tuberalis, secreting the same hormones.
Identifier: ZFA:0005581
Synonyms:  proximal pars distalis
Parent terms: is a anatomical entity; is a portion of tissue; part of pars anterior
Child terms with annotated genes: somatotropin secreting cell (6); follicle stimulating hormone secreting cell (1); thyroid stimulating hormone secreting cell (3)
